# AGUUGGC

Organism: Homo sapiens
Source: miEAA, miRBase Seed family mature

microRNAs (1):
- hsa-miR-4715-5p
